triphosphoribosyl-dephospho-CoA synthase activity
Pseudomonas aeruginosa PAO1, Gene Ontology annotations

Catalysis of the reaction: ATP + 3-dephospho-CoA = 2'-(5''-triphosphoribosyl)-3'-dephospho-CoA + adenine.

Identifier: GO:0046917
Synonyms: ATP:3-dephospho-CoA 5''-triphosphoribosyltransferase activity; ATP:dephospho-CoA 5-triphosphoribosyl transferase activity
Parent terms: is a phosphotransferase activity, for other substituted phosphate groups
Aspect: molecular function
Evidence codes: IBA biological aspect of ancestor; IEA electronic annotation

Genes annotated directly (1):
- PA0209 (2-(5''-triphosphoribosyl)-3'-dephosphocoenzyme-A synthase): enables, IEA; IBA
